# immunodeficiency 127

Organism: Rattus norvegicus
Source: Alliance of Genome Resources disease annotations
Evidence codes: IEA electronic annotation

A primary immunodeficiency disease that is characterized by increased susceptibility to recurrent pulmonary infection with Mycobacterium tuberculosis and that has material basis in homozygous mutation in the TNF gene on chromosome 6p21.

Associated genes (1):
- Tnf (tumor necrosis factor): implicated via orthology, IEA based on TNF (Hsa)

Identifier: DOID:0061092
Synonyms: IMD127; Immunodeficiency 127, mycobacteriosis, autosomal recessive
Parent terms: is a autosomal recessive disease; is a primary immunodeficiency disease
